# multiple epiphyseal dysplasia 6

Organism: Rattus norvegicus
Source: Rat Genome Database disease ontology annotations
Evidence codes: ISO sequence orthology

A multiple epiphyseal dysplasia due to collagen 9 anomaly that has material basis in heterozygous mutation in the COL9A1 gene on chromosome 6p13.

Genes annotated directly (1):
- Col9a1 (collagen type IX alpha 1 chain): ISO from OMIM; ISO from ClinVar PMID:11308397

Identifier: DOID:0070301
Synonyms: EDM6
Parent terms: is a autosomal dominant disease; is a multiple epiphyseal dysplasia due to collagen 9 anomaly
